GO0001935 endothelial cell proliferation
Homo sapiens, miEAA, miRWalk GO mature

microRNAs (24):
hsa-miR-126-3p, hsa-miR-324-5p, hsa-miR-1-3p, hsa-miR-24-3p, hsa-miR-124-3p, hsa-miR-128-3p, hsa-miR-92a-3p, hsa-miR-148b-3p, hsa-miR-615-3p, hsa-miR-21-5p, hsa-miR-196a-5p, hsa-miR-185-5p, hsa-miR-375-3p, hsa-miR-192-5p, hsa-miR-96-5p, hsa-miR-125a-5p, hsa-miR-223-3p, hsa-miR-9-5p, hsa-miR-877-3p, hsa-miR-106b-5p, hsa-miR-335-5p, hsa-miR-16-5p, hsa-miR-26b-5p, hsa-miR-122-5p
